Organism: Mus musculus
Source: Alliance of Genome Resources curated wild-type expression
Aspect: anatomical structure
Further genes annotated only to more specific terms: 5921

Genes expressed here (21):
- Add2 (adducin 2): (TS23, RNA in situ) PMID:21267068
- Arl8b (ADP-ribosylation factor-like 8B): (TS23, RNA in situ) PMID:21267068
- Atp1a1 (ATPase, Na+/K+ transporting, alpha 1 polypeptide): (TS24, RNA in situ) PMID:8203495
- Cadps (Ca2+-dependent secretion activator): (TS23, RNA in situ) PMID:21267068
- Foxp2 (forkhead box P2): (TS23, RNA in situ) PMID:21267068
- Gba2 (glucosidase beta 2): (TS23, RNA in situ) PMID:21267068
- Lhfpl6 (LHFPL tetraspan subfamily member 6): (TS23, RNA in situ) PMID:21267068
- Lypd1 (Ly6/Plaur domain containing 1): (TS23, RNA in situ) PMID:21267068
- Mtus2 (microtubule associated tumor suppressor candidate 2): (TS23, RNA in situ) PMID:21267068
- Npas1 (neuronal PAS domain protein 1): (TS23, RNA in situ) PMID:21267068
- Nyap1 (neuronal tyrosine-phosphorylated phosphoinositide 3-kinase adaptor 1): (TS23, RNA in situ) PMID:21267068
- Osbpl6 (oxysterol binding protein-like 6): (TS23, RNA in situ) PMID:21267068
- Pde10a (phosphodiesterase 10A): (TS23, RNA in situ) PMID:21267068
- Ptpro (protein tyrosine phosphatase receptor type O): (TS23, RNA in situ) PMID:21267068
- Shisal1 (shisa like 1): (TS23, RNA in situ) PMID:21267068
- Tfap2a (transcription factor AP-2, alpha): (TS20, RNA in situ) PMID:1989904
- Tle3 (transducin-like enhancer of split 3): (TS20, RNA in situ) PMID:8989517
- Trpv2 (transient receptor potential cation channel, subfamily V, member 2): (TS23, RNA in situ) PMID:21267068
- Usp22 (ubiquitin specific peptidase 22): (TS23, RNA in situ) PMID:21267068
- Zfp647 (zinc finger protein 647): (TS23, RNA in situ) PMID:21267068
- Zgpat (zinc finger, CCCH-type with G patch domain): (TS23, RNA in situ) PMID:21267068

Structure: metencephalon lateral wall
Identifier: EMAPA:17072
Parent terms: part of metencephalon
Child terms with annotated genes: metencephalon alar plate (5379); metencephalon basal plate (2588); metencephalon sulcus limitans (5); metencephalon ventricular layer (583); metencephalon marginal layer (1); metencephalon mantle layer (8)
